# Tmem41b

Organism: Mus musculus
Source: miEAA, miRTarBase mature

microRNAs (5):
mmu-miR-1192, mmu-miR-194-5p, mmu-miR-495-3p, mmu-miR-743a-3p, mmu-miR-743b-3p
